# mRNA_MYC_19796622

Organism: Homo sapiens
Source: Harmonizome dataset ESCAPE Omics Signatures of Genes and Proteins for Stem Cells
Set type: PubMedID
Association: gene-PubMedID associations by PubMedID of publication reporting gene signature
Measurement: association by data aggregation

Positive association (525):
AATF ABCC8 ABHD14A ABHD14B ACACA ACER2 ACKR4 ACTN2 ACY1 ADAMTS14 ADAMTS17 ADAMTS19 ADARB1 ADGRB2 ADHFE1 AFF2 AIF1L AIRN AK3 AK7 AKT1 ALPL AMMECR1 AMN ANGPTL4
ANKRD28 ANKRD34A ANKRD9 AOC2 APBA2 APOL2 ARHGAP22 ARHGAP9 ARHGDIG ARRDC2 ART4 ASB16 ASCL2 ASIC1 ASPHD2 ASPNAT ATF7 ATG9B ATP4A ATP6V1C2 ATXN1 B3GAT2 BATF3 BAZ1A BBOF1
BCAP29 BCL11B BDKRB2 BEST2 BMP6 BMP7 BMP8B BOLA2 BSN BSPRY C1QL1 C2CD4A C3orf70 C3orf80 CA12 CABLES1 CABP1 CALN1 CALR3 CAMK2B CAMKK2 CAMKV CARTPT CASR CBS
CCDC116 CCDC137 CCDC30 CCDC40 CCNE2 CD109 CD59 CD6 CDH15 CDK6 CDKN2A CEBPA CELA1 CES5A CFAP144P1 CFAP91 CFI CHCHD4 CHLSN CHST11 CHST13 CHSY1 CIART CIDEC CILP
CIMAP2 CIMAP3 CLIC5 CLIC6 CMSS1 CNKSR2 CNTNAP2 COL25A1 COMTD1 COXFA4L3 CPEB1 CPNE7 CTRL CYP1A2 CYP26B1 DENND4B DGAT2 DHODH DIO3 DIPK1B DIRAS1 DLEU7 DLK1 DNAJC11 DNAJC6
DOC2A DPH3 DRAM1 DTD1 DTX1 DUSP2 DYNC2I2 ECPAS ECSIT EGFL8 EGR4 EHBP1L1 EHF EIF4E3 ELAVL1 ELAVL2 ELOVL4 ENDOG ENTPD2 EPHX3 ESPN ESX1 ETV2 EVA1A FABP5
FAM110D FAM151B FAM217A FAM78A FAXC FBN2 FBXO17 FGF8 FGFBP3 FGFR4 FHAD1 FKBP11 FKBP6 FLVCR1 FMO1 FNDC4 FRAT1 FRMD3 FRMPD1 FSTL3 FUT4 FUT9 FZD9 GALNT14 GALNT16
GALNT6 GALNTL5 GAREM2 GCHFR GDF1 GGT1 GGT5 GJA4 GJB3 GJC3 GLOD5 GLS GLS2 GLT1D1 GMIP GNE GNG7 GNGT1 GNMT GNPTAB GPR137C GPR155 GPR27 GPX6 GRID2
GRM5 GSTO1 GSTT4 GZMH HAPLN4 HAS1 HAVCR1 HBE1 HELT HES5 HESX1 HGD HHEX HIC1 HILPDA HIVEP3 HJV HOMER2 HOXA6 HPDL HS6ST2 HSH2D HTR5BP HTRA2 ICAM4
IDI1 IFI30 IGFBP5 IGLL1 IL12RB1 IL22 IL24 IMPDH1 INKA1 INSYN1 ISYNA1 JAG2 JOSD1 JPH4 KAZN KCNF1 KCNIP2 KCNJ4 KCNS1 KIAA1549 KIF12 KIF6 KLHDC1 KLHL3 KLHL42
KLRG2 KRT28 KRT34 KRT86 KRTAP4-3 LCN2 LDHA LEFTY1 LEFTY2 LGALS12 LGALSL LGI2 LHX1 LHX3 LIAT1 LMO1 LOC100132146 LOC102723903 LRRC24 LSMEM1 LTB4R2 LTC4S MAFK MAP6 MAP7D2
MARS2 MATR3 MCMDC2 MCRIP2 MEIG1 METTL13 MFNG MFRP MFSD2A MIPOL1 MLLT11 MLXIPL MMP15 MOB3B MOBP MPP3 MT4 MTAP MTFP1 MXI1 MYOC MYOM2 NABP1 NCS1 NECAB2
NEFH NEK6 NHERF4 NHP2 NKD2 NKPD1 NKX1-1 NKX2-4 NOA1 NOP16 NPPA NPR3 NPW NR1D1 NR1D2 NR1H4 NRARP NT5C3A NTPCR NUBP2 NUDT15 NUDT19 NXPE3 OR13G1 OR56B1
P2RY2 P3H2 PAG1 PAQR9 PCSK4 PCSK9 PDE4A PDXK PDXP PECAM1 PER2 PEX11A PHGDH PHLDA2 PHOX2A PIK3R5 PITX1 PITX2 PLA2G12A PLAC1 PLCL2 PLK5 PLLP PLXDC1 PNPLA5
PODXL POLR3H PPARGC1B PPIF PPP2R2C PPP3R2 PRDX3 PRKAG1 PRKAR2A PRODH PROK2 PRPH2 PRR18 PRRC1 PRRT4 PRSS41 PSMB10 PSTPIP2 PTCHD4 PTGER3 PTH1R PTPRU PUS7 PUS7L PYCR2
PYCR3 RAB20 RAB33A RAB3A RAC3 RASL10A RBP4 RBP7 RDH11 REC114 REEP6 RETSAT RFLNB RGS11 RLN3 RNASE2 RNF151 RPE65 RPP25 RPRML RPS6KL1 RYR1 S100A5 SAA2 SAAL1
SACK1E SACK1F SCAND3 SCN2B SDC1 SDC4 SFMBT2 SFRP2 SFRP4 SFXN1 SGCG SGO2 SGPP1 SH2D5 SHMT1 SIMC1 SLC10A4 SLC14A1 SLC16A1 SLC16A10 SLC19A1 SLC20A2 SLC22A7 SLC24A1 SLC24A5
SLC25A33 SLC25A35 SLC25A42 SLC29A2 SLC2A6 SLC35G2 SLC35H1 SLC38A3 SLC5A6 SLC60A2 SLC7A1 SLC7A6 SLC7A6OS SLC7A8 SLC9B2 SLITRK5 SLX1B SMOC1 SNN SNORC SOCS4 SOX18 SOX8 SPAG4 SPATA25
SPHK1 SPINK5 SPRYD7 SRL SRM SSBP4 ST3GAL4 ST6GALNAC4 ST6GALNAC6 STAC STC2 STXBP5L SYDE2 SYNE1 SYNGR3 SYT12 SYT16 TASP1 TATDN2 TBC1D4 TBX1 TBX18 TCAM1P TEAD4 TEF
TFAP2C TFEC THOC5 TIGAR TMEM116 TMEM121 TMEM158 TMEM238 TMEM41A TMEM69 TNFRSF21 TNNI3 TNS2 TNS4 TOMM5 TOP1MT TP53RK TPH1 TRIM47 TRIM54 TRIM67 TRNT1 TSPAN4 TTC22 TTLL3
TUB TXN UBOX5 UGCG USP2 USP36 USP50 UTP15 VPS37D WDR4 WNK4 WNT3A WNT5B XPO4 XYLB YDJC ZC3H8 ZDHHC14 ZG16 ZMYND19 ZNF280C ZNF420 ZNF786 ZNF865 ZNRF3

Negative association (836):
A2M, AADAT, AASS, ABCA1, ABCB1, ABCB5, ABI3, ABLIM2, ACOXL, ACTA1, ACTG2, ACTN3, ADAM10, ADAM20, ADAM22, ADAM23, ADAMTS15, ADAMTS9, ADCY2, ADGRF5, ADGRG4, ADGRG6, ADGRL2, ADGRL3, ADGRV1,
ADH7, ADIPOQ, ADRB1, AFF4, AGGF1, AGXT, AHSG, AIRE, AKAP14, AKAP19, ALCAM, ALOX12, ALOX12P2, ALOX15, ALOX5, ALPK1, ALPK3, AMOTL2, ANKRD22, ANKRD35, ANKRD66, ANO2, ANXA10, AOX1, APH1B,
APLN, APOB, APOD, APOE, APOL6, AQP9, ARG2, ARHGAP18, ARHGAP6, ARHGEF9, ARMCX1, ARMCX2, ARMCX3, ARNT2, ARSI, ASPA, ASZ1, ATOH1, ATP12A, ATP13A4, ATP1A4, ATP1B2, ATP2B2, ATP2B3, AVPR1A,
AXIN2, B3GNT5, B3GNT8, BAALC, BAIAP3, BARX1, BASP1, BCAM, BCAR1, BCL11A, BCL2L15, BCL6, BLNK, BLTP1, BMAL1, BMP8A, BNIPL, BRDT, BST1, BTNL9, C10orf53, C17orf67, C1QTNF1, C1QTNF9, C2orf72,
C5orf46, C8orf48, C9orf152, CA3, CABS1, CACNA1S, CAGE1, CALCR, CALD1, CAMK1D, CAMK2N1, CAPN2, CAPS2, CASP4, CASQ2, CASTOR2, CCDC110, CCDC136, CCDC149, CCDC28B, CCN2, CCN3, CCNA1, CCNG2, CCR6,
CD200R1L, CD207, CD55, CDH10, CDH11, CDH17, CDH9, CDKN1B, CDKN1C, CDKN3, CDRT4, CDS1, CEACAM1, CENPF, CFAP161, CFAP20DC, CFAP299, CFC1, CHAD, CHN2, CHRD, CHRM3, CHRNA1, CHRNB2, CLCA3P,
CLCN2, CLDN1, CLDN23, CLNK, CLXN, CMBL, CMKLR2, CMTM3, CMYA5, CNN1, CNTFR, CNTN1, CNTN5, CNTNAP3, COCH, COL11A1, COL14A1, COL2A1, COL4A6, COL5A2, COLEC12, COMMD3, COX7B2, COX8C, COXFA4L2,
CPB2, CPED1, CPNE6, CPS1, CPXM2, CRCT1, CRIP3, CRIPTO, CRISPLD1, CRYBA1, CSF3R, CSMD2, CTDSP2, CTSH, CTXN3, CXCL10, CXCL12, CXCL17, CYB5R2, CYLC2, CYLD, CYP11A1, CYP2S1, CYP4F8, CYP7B1,
CYSLTR2, DCN, DCSTAMP, DDAH2, DECR1, DEFA1, DEFA3, DEFA4, DEFA6, DLEU2, DLGAP1, DLL1, DLX6, DMRT3, DMRTC2, DNAAF9, DNAH11, DNAH6, DNAH7, DNAH8, DNAJB14, DNER, DOCK10, DOCK2, DPF3,
DPP4, DPYS, DPYSL3, DRC1, DST, DUSP10, DUSP6, DYNC1I1, EBF1, EBF2, EBF4, EDN2, EFCAB10, EFCAB11, EFCAB14, EFCAB9, EFHB, EFHD1, EFNB2, EGFL6, EGR1, EIF1AX, ELF1, ELOVL7, EMP1,
ENAH, EPAS1, EPHA1, EPHA4, EPHX2, ERCC4, ERG, ETFDH, ETV1, F2R, F8, FAH, FAM13A, FAM170B, FAM3D, FAT3, FBP1, FBXL21P, FBXL7, FBXW10, FCGBP, FCGR2B, FETUB, FGF1, FGF10,
FGF17, FGF20, FGF22, FGG, FGL2, FLJ22184, FLRT2, FLT4, FLVCR2, FMN2, FMO5, FOXA1, FOXD3, FRAS1, FRMD4B, FSIP1, FST, FSTL1, FTHL17, FXYD4, FXYD6, G6PC1, GABBR1, GABRA1, GABRB3,
GABRR3, GAD1, GADD45G, GAL3ST4, GAP43, GATA3, GBP1, GBP2, GBP3, GBX1, GBX2, GDPD2, GFRA1, GFRA3, GHR, GLB1L, GLB1L2, GLIS3, GLRA2, GMNN, GNA14, GNG13, GPC4, GPM6A, GPR160,
GPR83, GPRASP1, GPRC5C, GPRIN1, GPX7, GRAMD1C, GRIA3, GRIK3, GRIK4, GRP, GSG1, GSTK1, GSTT2, GULOP, GULP1, H1-6, H2AZ2, H2BC17, H2BW2, HACL1, HAS2, HBP1, HERC3, HEXB, HIVEP1,
HIVEP2, HMCES, HOXA1, HOXA5, HOXB1, HOXB4, HOXC12, HOXD1, HOXD11, HRC, HSPB1, HSPB3, HTR1B, ICA1L, ID1, IFIT2, IFNG, IFT172, IGF2BP1, IGFALS, IGSF10, IL10, IL13RA1, IL17RE, IL3RA,
ILDR1, ILDR2, INPP4B, INSM1, IRS2, ISG15, ITGA8, ITGB8, ITIH6, ITM2B, KALRN, KCNA6, KCNAB2, KCNE5, KCNH8, KCNJ12, KCNQ1, KCNT1, KCNT2, KCTD16, KCTD8, KDR, KIAA0408, KIF1A, KL,
KLHL6, KLHL7, KLK13, KMT2C, KRTAP4-4, KYNU, LAMA3, LAMC2, LAPTM5, LATS2, LCN8, LEF1, LEMD1, LGALS3, LGALS4, LGR6, LMNTD2, LMO4, LMO7, LOC100505767, LOC728763, LORICRIN, LOX, LPAR1, LPP,
LRP2, LRRN1, LRRN2, LTB, LURAP1L, LY6G6F, MACF1, MAEL, MAGEE2, MAJIN, MALAT1, MAML2, MANBA, MAP3K8, MAPK4, MARVELD1, MASP1, MASTL, MBD5, MCC, MCF2, ME3, MEG3, MEG8, MEIOC,
MEIS1, MEIS2, MEOX1, MEOX2, MEX3B, MGLL, MMP11, MMP16, MOCOS, MOV10, MPP4, MPZ, MRAS, MRC1, MS4A10, MS4A14, MS4A6A, MS4A7, MSH4, MTCH1, MTCL3, MYC, MYCBPAP, MYL9, MYO1F,
MYO6, MYOCD, MYOM1, MYOT, MYRFL, NAB1, NAB2, NAGK, NAP1L5, NAPSA, NAT8B, NBEAL1, NCAM1, NCKAP1L, NEAT1, NEB, NEBL, NEK5, NFATC4, NFE2L3, NGFR, NKX6-3, NLGN3, NLRC4, NME2,
NMI, NOS1, NPY, NR0B1, NREP, NRG1, NRXN1, NTN1, NTNG1, NUDT12, NXF3, OAS2, OLIG3, ONECUT2, OPRK1, OPTN, OR10A5, OR1E2, OR2G6, OR5K1, OR6B3, P2RY6, PAK3, PAK5, PAQR6,
PARP14, PARP4, PAX7, PAX8, PBX1, PCDH17, PCDH18, PCDH8, PCDHA4, PCLO, PCP4L1, PCYT1B, PDE5A, PDE9A, PDGFA, PDGFRL, PDHA2, PDHX, PDLIM2, PDLIM3, PDYN, PDZD2, PDZRN4, PELI3, PEX5L,
PGM5, PHACTR1, PHACTR2, PHC1, PHF21A, PHLDB2, PIAS3, PIWIL4, PKHD1, PLA2G10, PLA2G2C, PLA2G4C, PLA2G7, PLCB1, PLCE1, PLCXD1, PLCXD3, PLEKHB2, PLEKHF1, PLEKHG1, PLEKHG2, PLEKHH1, PLEKHS1, PLS3, PLSCR4,
PLXDC2, PNMA5, PNRC1, POF1B, PORCN, POU3F1, PPARA, PPIL6, PPM1J, PPP1R14D, PPP1R1A, PPP1R36, PPP2R2B, PRICKLE2, PRKCH, PRKG1, PRLR, PRNP, PRSS35, PSMB8, PSME1, PSME2, PTEN, PTGER2, PTN,
PTPN5, PTPRD, PTPRT, PTPRZ1, PYY, QPCT, RAB15, RAB19, RAB39A, RAB9B, RAMP1, RAPGEF4, RARB, RARRES1, RASGRF2, RAX, RBMS1, RFPL4A, RFPL4B, RGMA, RGS8, RHCG, RHOC, RHOF, RIGI,
RIMS2, RIPPLY1, RND3, RNF152, RNF180, RNF39, ROPN1L, RSPH4A, RTL1, RTP4, RUFY3, RXRG, RYR3, SALL3, SAMD9L, SASH1, SCG3, SCGB1C1, SCGB3A1, SCGN, SCIN, SCLT1, SCML2, SCN2A, SCN3A,
SCNN1G, SELENOP, SEMA5A, SEMA6A, SERPINB10, SERPING1, SESN3, SFTPD, SGMS2, SH2D1A, SH2D3C, SH3GL3, SH3RF2, SH3TC1, SH3TC2, SHC3, SLC13A4, SLC15A1, SLC16A7, SLC16A9, SLC18A1, SLC19A3, SLC22A20P, SLC23A3, SLC25A23,
SLC25A31, SLC26A1, SLC2A1, SLC2A4, SLC35D3, SLC35F1, SLC38A5, SLC52A3, SLC6A1, SLC7A10, SLC9A2, SLCO1B3, SLITRK3, SMARCA1, SMIM5, SNCA, SNCAIP, SNED1, SNURF, SORCS2, SOX6, SP5, SP8, SPA17, SPACA1,
SPACA9, SPATA1, SPATA13, SPATA22, SPESP1, SPMIP7, SPOCK3, SPP1, SPSB4, SPZ1, SRGAP1, STK31, STK32B, STRN, STX3, STYXL1, STYXL2, SULF1, SULT1B1, SULT1C2, SUSD2, SV2A, SYNC, SYNDIG1L, SYNE2,
SYNJ2, SYPL2, SYT1, TAC4, TAGLN, TAPBP, TASOR, TBC1D9B, TBX15, TBX22, TBX4, TCIM, TEAD3, TENM4, TEX11, TEX13B, TEX26, TEX35, TGFB1, TGFB1I1, TGFBI, THBS1, THRB, THSD7A, TIMP3,
TIMP4, TLE4, TLR5, TMC2, TMC5, TMEFF2, TMEM213, TMEM252, TMEM45A, TMEM88, TMEM92, TMEM98, TMPRSS11D, TMPRSS5, TMSB15A, TMSB4X, TMTC2, TNFRSF17, TOX3, TPCN1, TPH2, TPK1, TPO, TREML4, TRIB2,
TRIM16, TRIM2, TRIM34, TRIM38, TRIM43, TRIM43B, TRPM3, TRPV5, TSPAN1, TSPAN2, TSPYL5, TSTD1, TTC12, TTN, TUBAL3, TUBB2A, TXLNB, UBTFL1, UGDH, ULBP1, UNC79, UPK3B, USP17L5, USP26, USP9Y,
VASP, VAX1, VEGFC, VGLL3, VIL1, VIM, VSIG2, VSTM5, VTCN1, VWA5B2, VWDE, VWF, WDR47, WDR64, WNT5A, WT1, WWTR1, XDH, XPNPEP2, ZBBX, ZBTB20, ZCCHC12, ZCWPW1, ZDHHC19, ZDHHC22,
ZFAND4, ZFPM2, ZHX1, ZIC3, ZKSCAN2, ZMAT4, ZNF423, ZNF618, ZNF641, ZSWIM6, ZYX

Study: PMID:19796622
